# Tongue tremor

Organism: Homo sapiens
Source: Human Phenotype Ontology gene annotations

An unintentional, oscillating to-and-fro muscle movement affecting the tongue.

Genes with this phenotype in their diseases (3):
- MORC2 (MORC family CW-type zinc finger 2): Autosomal dominant Charcot-Marie-Tooth disease type 2Z (ORPHA:466768, occasional)
- TENM4 (teneurin transmembrane protein 4): tremor, hereditary essential, 5 (OMIM:616736, 6/17)
- MYBPC1 (myosin binding protein C1): myopathy, congenital, with tremor (OMIM:618524, 3/7)

Identifier: HP:0031947
Parent terms: is a Tremor by anatomical site
